Organism: Rattus norvegicus
Source: Rat Genome Database disease ontology annotations
Evidence codes: ISO sequence orthology

Genes annotated directly (1):
- Clec7a (C-type lectin domain containing 7A): ISO from CTD; ISO from OMIM; ISO from ClinVar PMID:25741868

Disease: Candidiasis, Familial, 4
Identifier: DOID:9009037
Synonyms: CANDF4; Candidiasis, Familial, Type 4; Familial chronic mucocutaneous candidiasis
Parent terms: is a chronic mucocutaneous candidiasis
